Organism: Homo sapiens
Source: HumanCyc, ConsensusPathDB

Genes (1):
NFS1

Pathway: iron-sulfur cluster biosynthesis
